# oculocutaneous albinism type 4

Organism: Homo sapiens
Source: GenCC gene-disease validity submissions

Genes (1):
- SLC45A2 (solute carrier family 45 member 2): definitive (autosomal recessive, Ambry Genetics); strong (autosomal recessive, Labcorp Genetics (formerly Invitae)) PMID:14722913 PMID:14961451; supportive (autosomal recessive, Orphanet); strong (autosomal recessive, PanelApp Australia) PMID:11574907 PMID:14722913; 1 more

Identifier: MONDO:0011683
